Organism: Canis lupus familiaris
Source: Gene Ontology annotations
Aspect: biological process
Evidence codes: IBA biological aspect of ancestor; IEA electronic annotation; ISS sequence or structural similarity

Genes annotated directly (6):
- RAPGEF2 (Rap guanine nucleotide exchange factor 2): involved in, ISS
- GNAS (GNAS complex locus): involved in, ISS
- ADRB1 (adrenoceptor beta 1): involved in, ISS; IBA; IEA
- ADRB2 (adrenoceptor beta 2): involved in, IBA; IEA; ISS
- GPR101 (G protein-coupled receptor 101): involved in, IBA
- ADRB3 (adrenoceptor beta 3): involved in, IBA; IEA; ISS

Genes annotated directly: involved in, IEA (12):
- HTR1A (5-hydroxytryptamine receptor 1A)
- DRD1 (dopamine receptor D1)
- ADCY9 (adenylate cyclase 9)
- A0A8I3NAA7
- HTR1B (5-hydroxytryptamine receptor 1B)
- LOC106560021 (5-hydroxytryptamine receptor 5B-like)
- HTR4 (5-hydroxytryptamine receptor 4)
- HTR7 (5-hydroxytryptamine receptor 7)
- HTR1F (5-hydroxytryptamine receptor 1F)
- HTR1E (5-hydroxytryptamine receptor 1E)
- HTR5A (5-hydroxytryptamine receptor 5A)
- HTR1D (5-hydroxytryptamine receptor 1D)

Genes annotated directly: involved in, IBA; IEA (5):
ADRA1A, ADRA1B, ADRA1D, ADRA2A, DRD5

GO term: adenylate cyclase-activating adrenergic receptor signaling pathway
An adenylate cyclase-activating G protein-coupled receptor signaling pathway initiated by a ligand binding to an adrenergic receptor on the surface of the target cell, and ending with the regulation of a downstream cellular process.
Identifier: GO:0071880
Synonyms: activation of adenylate cyclase activity by adrenergic receptor signalling pathway; adrenergic receptor, adenylate cyclase activating pathway; adrenergic receptor, adenylyl cyclase activating pathway
Parent terms: is a adenylate cyclase-activating G protein-coupled receptor signaling pathway; is a adrenergic receptor signaling pathway
